Organism: Homo sapiens
Source: CellMarker 2.0
Tissue: Epithelium
Condition: normal

Marker genes (3):
- S100A8 (S100 calcium binding protein A8): experiment (PMID 33406409)
- CLEC12A (C-type lectin domain family 12 member A): experiment (PMID 33406409)
- FCN1 (ficolin 1): experiment (PMID 33406409)

Cell type: Monocyte, Epithelium
Cell Ontology: CL:0000576
Papers: Spatiotemporal analysis of human intestinal development at single-cell resolution. Cell 2021 (PMID 33406409)
